# Hirschsprung Disease

Organism: Homo sapiens
Source: miEAA, HMDD precursor

microRNAs (17):
- hsa-let-7a-5p
- hsa-mir-107
- hsa-mir-141
- hsa-mir-142
- hsa-mir-146a
- hsa-mir-146b
- hsa-mir-192
- hsa-mir-195
- hsa-mir-206
- hsa-mir-215
- hsa-mir-218-1
- hsa-mir-369
- hsa-mir-429
- hsa-mir-637
- hsa-mir-638
- hsa-mir-885
- hsa-mir-938
